Organism: Caenorhabditis elegans
Source: Alliance of Genome Resources curated wild-type expression

Genes expressed here (7):
- egl-2 (Potassium voltage-gated channel protein eag): (Nematoda Life Stage, expression assay) PMID:32240955
- flp-3 (TPLGTMRF-amide): (Nematoda Life Stage, in situ reporter) PMID:34465863
- gpa-1 (Guanine nucleotide-binding protein alpha-1 subunit): (Nematoda Life Stage, in situ reporter) PMID:33378642; (Nematoda Life Stage, in situ reporter) PMID:10197987
- lgc-35 (Gamma-aminobutyric acid receptor subunit beta): (Nematoda Life Stage, in situ reporter) PMID:25673867
- sra-1 (Serpentine receptor class alpha-1): (Nematoda Life Stage, in situ reporter) PMID:7585938
- sra-6 (Serpentine receptor class alpha-6): (Nematoda Life Stage, in situ reporter) PMID:7585938
- top-1 (DNA topoisomerase 1): (Nematoda Life Stage, in situ reporter) PMID:22452997

Structure: SPDR
Sensory neuron of copulatory spicle in male, cilliated, open to outside at tip of spicule
Identifier: WBbt:0004965
Parent terms: is a SPD; part of copulatory spicule right
